Organism: Caenorhabditis elegans
Source: Alliance of Genome Resources curated wild-type expression

Genes expressed here (2):
- egl-18 (Putative transcription factor egl-18): (Nematoda Life Stage, in situ reporter) PMID:11532911
- elt-6 (Transcription factor elt-6): (Nematoda Life Stage, in situ reporter) PMID:11532911

Structure: ABalpaaaap
embryonic cell
Identifier: WBbt:0006728
Parent terms: is a embryonic cell
